Organism: Schizosaccharomyces pombe
Source: PomBase single-locus phenotype annotations (part 1 of 2)

Genes whose perturbation gives this phenotype (718):
- SPOM_SPBPB7E8.02: SPBPB7E8.02delta (deletion, cell growth assay) PMID:37787768
- mrpl39: mrpl39delta (deletion, cell growth assay) PMID:34984977
- SPOM_SPAC694.04C: myg1delta (deletion, cell growth assay) PMID:34984977
- myo52: myo52delta (deletion, cell growth assay) PMID:37787768
- syt22: syt22delta (deletion, cell growth assay) PMID:37787768
- SPOM_SPBPB21E7.10: SPBPB21E7.10delta (deletion, cell growth assay) PMID:37787768
- lsg1: lsg1delta (deletion, cell growth assay) PMID:37787768
- lam2: lam2delta (deletion, cell growth assay) PMID:37787768
- frp1: frp1delta (deletion, cell growth assay) PMID:37787768
- cta3: cta3delta (deletion, cell growth assay) PMID:37787768
- SPOM_SPCC297.05: SPCC297.05delta (deletion, cell growth assay) PMID:37787768
- ies6: ies6delta (deletion, cell growth assay) PMID:37787768
- mug124: mug124delta (deletion, cell growth assay) PMID:37787768
- naa20: naa20delta (deletion, cell growth assay) PMID:37787768
- aah1: aah1delta (deletion, cell growth assay) PMID:37787768
- dsd1: dsd1delta (deletion, cell growth assay) PMID:37787768
- pnc1: pnc1delta (deletion, cell growth assay) PMID:37787768
- elp1: elp1delta (deletion, cell viability assay) PMID:34984977
- nht1: nht1delta (deletion, cell growth assay) PMID:37787768
- tsc2 (Rheb GAP, tuberin Tsc2): tsc2delta (deletion, cell growth assay) PMID:37787768
- bst1: bst1delta (deletion, cell growth assay) PMID:37787768
- tif310: tif310delta (deletion, cell viability assay) PMID:34984977
- SPBC460.04c: SPBC460.04cdelta (deletion, cell growth assay) PMID:37787768
- grt1: grt1delta (deletion, cell growth assay) PMID:37787768
- SPOM_SPAC27F1.10 (uncharacterized protein): SPAC27F1.10delta (deletion, cell growth assay) PMID:37787768
- rec11 (meiotic cohesin complex STAG protein Rec11): rec11delta (deletion, cell growth assay) PMID:37787768
- bit61: bit61delta (deletion, cell growth assay) PMID:37787768
- rps1701: rps1701delta (deletion, cell growth assay) PMID:37787768
- iec3: iec3delta (deletion, cell growth assay) PMID:37787768
- pet2: pet2delta (deletion, cell growth assay) PMID:37787768
- dad2: dad2delta (deletion, cell viability assay) PMID:34984977
- SPOM_SPAC1687.17C: SPAC1687.17cdelta (deletion, cell growth assay) PMID:37787768
- hsp9: hsp9delta (deletion, cell growth assay) PMID:37787768
- SPOM_SPAC6F6.13C: SPAC6F6.13cdelta (deletion, cell growth assay) PMID:34984977
- bot1 (mitochondrial ribosomal protein subunit S45): bot1delta (deletion, cell viability assay) PMID:34984977
- sdh1: sdh1delta (deletion, cell growth assay) PMID:34984977
- SPOM_SPAC57A10.07: SPAC57A10.07delta (deletion, cell growth assay) PMID:37787768
- pmc1: pmc1delta (deletion, cell growth assay) PMID:37787768
- nab2: nab2delta (deletion, cell growth assay) PMID:37787768
- rad50: rad50delta (deletion, cell growth assay) PMID:37787768
- SPOM_SPBC106.03: SPBC106.03delta (deletion, cell growth assay) PMID:37787768
- SPOM_SPCC191.01: SPCC191.01delta (deletion, cell growth assay) PMID:37787768
- snd1: snd1delta (deletion, cell growth assay) PMID:37787768
- spc1: spc1delta (deletion, cell growth assay) PMID:37787768
- SPOM_SPCC162.02C: SPCC162.02cdelta (deletion, cell growth assay) PMID:37787768
- SPOM_SPNCRNA.900: SPNCRNA.900delta (deletion, cell viability assay) PMID:34984977
- pas1: pas1delta (deletion, cell growth assay) PMID:37787768
- rpl2402: rpl2402delta (deletion, cell growth assay) PMID:37787768
- apl6: apl6delta (deletion, cell growth assay) PMID:37787768
- spo2 (protein Spo2): spo2delta (deletion, cell growth assay) PMID:37787768
- dop1: dop1delta (deletion, cell growth assay) PMID:37787768
- cti1: cti1delta (deletion, cell growth assay) PMID:37787768
- SPOM_SPBC12C2.04: SPBC12C2.04delta (deletion, cell growth assay) PMID:37787768
- trm9: trm9delta (deletion, cell growth assay) PMID:37787768
- swi3: swi3delta (deletion, cell growth assay) PMID:37787768
- mrx21: mrx21delta (deletion, cell growth assay) PMID:37787768
- win1: win1delta (deletion, cell growth assay) PMID:37787768
- rpp201: rpp201delta (deletion, cell growth assay) PMID:37787768
- SPOM_SPAC222.18 (Srp1 family splicing factor): SPAC222.18delta (deletion, cell growth assay) PMID:37787768
- rps502: rps502delta (deletion, cell growth assay) PMID:37787768
- mug105: mug105delta (deletion, cell growth assay) PMID:37787768
- art1: art1delta (deletion, cell growth assay) PMID:37787768
- uvi15: uvi15delta (deletion, cell viability assay) PMID:34984977
- csn2: csn2delta (deletion, cell growth assay) PMID:37787768
- ncRNA.1343: ncRNA-1343delta (deletion, cell growth assay) PMID:34984977; ncRNA-1343delta (deletion, cell viability assay) PMID:34984977
- dbp3: dbp3delta (deletion, cell growth assay) PMID:37787768
- psl1 (pho85 family cyclin): psl1delta (deletion, cell growth assay) PMID:37787768
- tor1: tor1delta (deletion, cell viability assay) PMID:34984977
- SPOM_SPCP20C8.01C: SPCP20C8.01cdelta (deletion, cell growth assay) PMID:37787768
- rpp102: rpp102delta (deletion, cell growth assay) PMID:37787768
- tco1: tco1delta (deletion, cell growth assay) PMID:37787768
- eap1: eap1delta (deletion, cell growth assay) PMID:37787768
- aps2: aps2delta (deletion, cell growth assay) PMID:34984977
- ppk16: ppk16delta (deletion, cell growth assay) PMID:37787768
- swi1: swi1-DDT-h2 (amino_acid_mutation, Not assayed or wild type, cell growth assay) PMID:22952839; swi1delta (deletion, cell growth assay) PMID:37787768; swi1-DDT-h3 (amino_acid_mutation, Not assayed or wild type, cell growth assay) PMID:22952839
- wis4 (MAP kinase kinase kinase Wis4): wis4delta (deletion, cell growth assay) PMID:37787768
- trm2: trm2delta (deletion, cell growth assay) PMID:37787768
- cbp1: cbp1delta (deletion, cell growth assay) PMID:37787768
- hut1 (UDP-galactose transporter HUT1): hut1delta (deletion, cell growth assay) PMID:37787768
- sgt2: sgt2delta (deletion, cell growth assay) PMID:37787768
- tps1: tps1delta (deletion, cell growth assay) PMID:37787768
- wee1: wee1delta (deletion, cell growth assay) PMID:34984977
- SPBC460.05: SPBC460.05delta (deletion, cell growth assay) PMID:37787768
- rip1: rip1delta (deletion, cell growth assay) PMID:37787768
- erp5: erp5delta (deletion, cell growth assay) PMID:37787768
- sgp1: sgp1delta (deletion, cell growth assay) PMID:37787768
- pef1: pef1delta (deletion, cell viability assay) PMID:34984977
- pmd1: pmd1delta (deletion, cell growth assay) PMID:37787768
- gcn20: gcn20delta (deletion, cell growth assay) PMID:37787768
- tam8: tam8delta (deletion, cell growth assay) PMID:37787768
- rgs1: rgs1delta (deletion, cell growth assay) PMID:37787768
- apc14: apc14delta (deletion, cell growth assay) PMID:37787768
- SPOM_SPBC428.15 (Obg-like ATPase): SPBC428.15delta (deletion, cell growth assay) PMID:34984977
- omh5: omh5delta (deletion, cell growth assay) PMID:37787768
- rpl302: rpl302delta (deletion, cell growth assay) PMID:37787768
- ssr3: ssr3delta (deletion, cell growth assay) PMID:37787768
- gos1: gos1delta (deletion, cell growth assay) PMID:37787768
- wdr7: wdr7delta (deletion, cell viability assay) PMID:34984977
- hsp3104: hsp3104delta (deletion, cell growth assay) PMID:37787768
- hrr1: hrr1delta (deletion, cell growth assay) PMID:37787768
- pro1: pro1delta (deletion, cell growth assay) PMID:37787768
- pdp3: pdp3delta (deletion, cell growth assay) PMID:37787768
- rpp103: rpp103delta (deletion, cell growth assay) PMID:37787768
- dre4 (splicing-associated factor Dre4): dre4delta (deletion, cell growth assay) PMID:37787768
- sck2 (serine/threonine protein kinase S6K family Sck2): sck2delta (deletion, cell growth assay) PMID:34984977
- cdt2: cdt2delta (deletion, cell growth assay) PMID:37787768
- SPOM_SPBC14C8.15: SPBC14C8.15delta (deletion, cell growth assay) PMID:34984977
- oxa102: oxa102delta (deletion, cell growth assay) PMID:37787768
- mnr2: mnr2delta (deletion, cell growth assay) PMID:37787768
- rpl3802: rpl3802delta (deletion, cell growth assay) PMID:37787768
- mug70: mug70delta (deletion, cell growth assay) PMID:37787768
- SPOM_SPCC5E4.10C: saf6delta (deletion, cell viability assay) PMID:34984977
- cpn1: cpn1delta (deletion, cell growth assay) PMID:37787768
- apm3: apm3delta (deletion, cell growth assay) PMID:37787768
- SPOM_SPAC3H1.06C: SPAC3H1.06cdelta (deletion, cell growth assay) PMID:37787768
- not2: not2delta (deletion, cell growth assay) PMID:37787768
- duf89: duf89delta (deletion, cell growth assay) PMID:34984977; duf89delta (deletion, cell growth assay) PMID:37787768
- mtl2: mtl2delta (deletion, cell growth assay) PMID:37787768
- sdh8: sdh8delta (deletion, cell growth assay) PMID:37787768
- svf1: svf1delta (deletion, cell growth assay) PMID:37787768
- erv41: erv41delta (deletion, cell growth assay) PMID:37787768
- sds23 (protein sds23): sds23delta (deletion, cell growth assay) PMID:37787768
- fml1: fml1+ (wild_type, Overexpression, cell growth assay) PMID:40594858
- cwf21: cwf21delta (deletion, cell growth assay) PMID:37787768
- pvg3: pvg3delta (deletion, cell growth assay) PMID:37787768
- wdr83 (WD repeat-containing protein): wdr83delta (deletion, cell growth assay) PMID:37787768
- sdo1: sdo1delta (deletion, cell growth assay) PMID:37787768
- hrd1: hrd1delta (deletion, cell growth assay) PMID:37787768
- blt1: blt1delta (deletion, cell growth assay) PMID:37787768
- dcd1: dcd1delta (deletion, cell growth assay) PMID:37787768
- rps1902: rps1902delta (deletion, cell growth assay) PMID:37787768
- SPOM_SPAC4H3.06: rss1delta (deletion, cell growth assay) PMID:37787768
- SPOM_SPBC405.02C: SPBC405.02cdelta (deletion, cell growth assay) PMID:37787768
- rtf2: rtf2delta (deletion, cell growth assay) PMID:37787768
- ebp1: ebp1delta (deletion, cell growth assay) PMID:37787768
- SPOM_SPAC977.03: SPAC977.03delta (deletion, cell growth assay) PMID:37787768
- hpz2: hpz2delta (deletion, cell growth assay) PMID:37787768
- SPOM_SPAC607.02C: SPAC607.02cdelta (deletion, cell growth assay) PMID:37787768
- yap18: yap18delta (deletion, cell growth assay) PMID:37787768
- rps23: rps23delta (deletion, cell growth assay) PMID:37787768
- SPOM_SPNCRNA.627: SPNCRNA.144delta606-995 (partial_nucleotide_deletion, cell growth assay) PMID:34984977
- frg1: frg1delta (deletion, cell growth assay) PMID:37787768
- mtl16: mtl16delta (deletion, cell growth assay) PMID:37787768
- SPOM_SPNCRNA.781: SPNCRNA.781+ (wild_type, Overexpression, cell growth assay) PMID:34984977
- rcm1: rcm1delta (deletion, cell growth assay) PMID:37787768
- nup37: nup37delta (deletion, cell growth assay) PMID:37787768
- sec6102: ssh1delta (deletion, cell growth assay) PMID:37787768
- mrs3: mrs3delta (deletion, cell growth assay) PMID:37787768
- SPOM_SPCC23B6.02C: ecm1delta (deletion, cell growth assay) PMID:37787768
- jmj1: jmj1delta (deletion, cell growth assay) PMID:37787768
- fkh1: fkh1delta (deletion, cell growth assay) PMID:37787768
- SPOM_SPCC1672.11C: SPCC1672.11cdelta (deletion, cell growth assay) PMID:37787768
- SPOM_SPBP8B7.31 (acid phosphatase): SPBP8B7.31delta (deletion, cell growth assay) PMID:34984977
- SPOM_SPBC12D12.05C: SPBC12D12.05cdelta (deletion, cell growth assay) PMID:37787768
- ham1: ham1delta (deletion, cell growth assay) PMID:37787768
- mgr2: mgr2delta (deletion, cell growth assay) PMID:37787768
- prl59: prl59delta (deletion, cell growth assay) PMID:34984977
- rpl3202: rpl3202delta (deletion, cell viability assay) PMID:34984977
- rho2: rho2delta (deletion, cell growth assay) PMID:34984977
- SPOM_SPCC757.04: SPCC757.04delta (deletion, cell growth assay) PMID:37787768
- elp6: elp6delta (deletion, cell viability assay) PMID:34984977
- SPOM_SPBPB10D8.04C: ssu1delta (deletion, cell growth assay) PMID:37787768
- eti1 (protein eti1): eti1delta (deletion, cell growth assay) PMID:37787768
- are2: are2delta (deletion, cell growth assay) PMID:37787768
- par1: par1delta (deletion, cell viability assay) PMID:34984977
- spc2: spc2delta (deletion, cell growth assay) PMID:37787768
- imt1: imt1delta (deletion, cell growth assay) PMID:37787768
- sul1: sul1delta (deletion, cell growth assay) PMID:37787768
- duf8901: duf8901delta (deletion, cell growth assay) PMID:34984977
- iss9: iss9delta (deletion, cell growth assay) PMID:37787768
- rpl3002: rpl3002delta (deletion, cell growth assay) PMID:37787768
- SPOM_SPCC594.02C: SPCC594.02cdelta (deletion, cell growth assay) PMID:37787768
- SPOM_SPBC1685.17: SPBC1685.17delta (deletion, cell growth assay) PMID:37787768
- SPOM_SPAC683.03: SPAC683.03delta (deletion, cell growth assay) PMID:37787768
- fhl1: fhl1delta (deletion, cell growth assay) PMID:37787768; fhl1delta (deletion, cell growth assay) PMID:15777722
- iec1: iec1delta (deletion, cell growth assay) PMID:37787768
- hry1: hry1delta (deletion, cell growth assay) PMID:37787768
- mug165: mug165delta (deletion, cell growth assay) PMID:37787768
- oca2: oca2delta (deletion, cell growth assay) PMID:37787768
- nop52 (Nop52 family nucleolar protein): nop52delta (deletion, cell growth assay) PMID:37787768
- rps1502: rps1502delta (deletion, cell viability assay) PMID:34984977; rps1502delta (deletion, cell growth assay) PMID:37787768
- pdc201: pdc201delta (deletion, cell growth assay) PMID:34984977
- mug14 (adducin, involved in actin cytoskeleton organization): mug14delta (deletion, cell growth assay) PMID:37787768
- trm401: trm401delta (deletion, cell growth assay) PMID:37787768
- clr4: clr4delta (deletion, cell growth assay) PMID:37787768
- SPOM_SPCC285.05 (purine nucleoside transmembrane transporter): SPCC285.05delta (deletion, cell growth assay) PMID:37787768
- SPOM_SPBC18H10.05: SPBC18H10.05delta (deletion, cell growth assay) PMID:37787768
- res2: res2delta (deletion, cell growth assay) PMID:37787768
- SPOM_SPBC18E5.10: SPBC18E5.10delta (deletion, cell viability assay) PMID:34984977
- tgs1 (RNA methyltransferase Tgs1): tgs1delta (deletion, cell growth assay) PMID:37787768
- rsv2: rsv2delta (deletion, cell viability assay) PMID:34984977
- mug161: mug161delta (deletion, cell growth assay) PMID:34984977
- lac1: lac1delta (deletion, cell growth assay) PMID:37787768
- ctu1: ctu1delta (deletion, cell growth assay) PMID:37787768
- adh1: adh1delta (deletion, cell viability assay) PMID:34984977
- mas5: mas5delta (deletion, cell growth assay) PMID:37787768
- rpl401: rpl401delta (deletion, cell growth assay) PMID:37787768
- rho5: rho5delta (deletion, cell growth assay) PMID:37787768
- ght7: ght7delta (deletion, cell growth assay) PMID:37787768
- SPOM_SPBP23A10.11C: SPBP23A10.11cdelta (deletion, cell growth assay) PMID:37787768
- snt2: snt2delta (deletion, cell growth assay) PMID:37787768
- SPOM_SPAC1327.01C: SPAC1327.01cdelta (deletion, cell growth assay) PMID:37787768
- ccs1: ccs1delta (deletion, cell growth assay) PMID:37787768
- oss1: oss1delta (deletion, cell growth assay) PMID:37787768
- gsk31: gsk31delta (deletion, cell growth assay) PMID:37787768
- amk2: amk2delta (deletion, cell growth assay) PMID:37787768
- dad3: dad3delta (deletion, cell growth assay) PMID:37787768
- otu1 (ubiquitin-specific protease OTU1): otu1delta (deletion, cell growth assay) PMID:37787768
- SPOM_SPNCRNA.1670: SPNCRNA.1670delta (deletion, cell growth assay) PMID:34984977
- dpb4: dpb4delta (deletion, cell growth assay) PMID:37787768
- cue2: cue2delta (deletion, cell growth assay) PMID:34984977
- rdp1: rdp1delta (deletion, cell growth assay) PMID:37787768
- hsp3101 (glyoxylase III Hsp3101): hsp3101delta (deletion, cell growth assay) PMID:37787768
- rps1102: rps1102delta (deletion, cell growth assay) PMID:37787768
- rnf10: rnf10delta (deletion, cell growth assay) PMID:37787768
- sib3: sib3delta (deletion, cell growth assay) PMID:37787768
- mim1 (MIM complex subunit Mim1): mim1delta (deletion, cell growth assay) PMID:37787768
- sib1: sib1delta (deletion, cell growth assay) PMID:37787768
- oac1: oac1delta (deletion, cell growth assay) PMID:37787768
- SPOM_SPCC825.01: SPCC825.01delta (deletion, cell growth assay) PMID:37787768
- SPOM_SPAC8E11.05C: laa2delta (deletion, cell growth assay) PMID:37787768
- SPOM_SPBC557.02C: SPBC557.02cdelta (deletion, cell growth assay) PMID:37787768
- ppk33: ppk33delta (deletion, cell growth assay) PMID:37787768
- atg1802 (phosphatidylinositol-3,5-bisphosphate binding protein Atg1802): atg1802delta (deletion, cell growth assay) PMID:34984977; atg1802delta (deletion, cell growth assay) PMID:37787768
- rpl1201: rpl1201delta (deletion, cell growth assay) PMID:37787768
- gpd2: gpd2delta (deletion, cell viability assay) PMID:34984977
- chp2: chp2delta (deletion, cell growth assay) PMID:37787768
- dsc4: dsc4delta (deletion, cell growth assay) PMID:37787768
- kex1: kex1delta (deletion, cell growth assay) PMID:37787768
- nfs1: nfs1delta (deletion, cell growth assay) PMID:37787768
- SPOM_SPAC24H6.13: SPAC24H6.13delta (deletion, cell growth assay) PMID:37787768
- trm10: trm10delta (deletion, cell growth assay) PMID:37787768
- dcn1: dcn1delta (deletion, cell growth assay) PMID:37787768
- ppk18: ppk18delta (deletion, cell growth assay) PMID:37787768
- ubi5: ubi5delta (deletion, cell growth assay) PMID:37787768
- SPOM_SPNCRNA.189 (ncRNA): SPNCRNA.189delta (deletion, cell growth assay) PMID:34984977
- yaf9: yaf9delta (deletion, cell growth assay) PMID:37787768
- SPOM_SPNCRNA.784: SPNCRNA.784delta (deletion, cell growth assay) PMID:34984977
- med1: med1delta (deletion, cell growth assay) PMID:37787768
- SPOM_SPCC1259.16: SPCC1259.16delta (deletion, cell growth assay) PMID:37787768
- rei1: rei1delta (deletion, cell growth assay) PMID:37787768
- rpl901: rpl901delta (deletion, cell growth assay) PMID:37787768
- rpp101 (ribosomal protein P1): rpp101delta (deletion, cell growth assay) PMID:37787768
- hsp104: hsp104delta (deletion, cell growth assay) PMID:34984977; hsp104delta (deletion, cell growth assay) PMID:37787768
- SPOM_SPCC622.14: SPCC622.14delta (deletion, cell growth assay) PMID:37787768
- SPOM_SPCC18.17C: hsm3delta (deletion, cell growth assay) PMID:37787768
- tsr401: tsr401delta (deletion, cell growth assay) PMID:37787768
- SPOM_SPBC1539.02: SPBC1539.02delta (deletion, cell growth assay) PMID:34984977
- cta4: cta4delta (deletion, cell growth assay) PMID:37787768
- rps2402: rps2402delta (deletion, cell viability assay) PMID:34984977
- dph7: dph7delta (deletion, cell growth assay) PMID:37787768
- sdh2: sdh2delta (deletion, cell viability assay) PMID:34984977
- ynd1: ynd1delta (deletion, cell growth assay) PMID:37787768
- frp2: frp2delta (deletion, cell growth assay) PMID:37787768
- cyt1: cyt1delta (deletion, cell growth assay) PMID:37787768
- SPOM_SPCC417.12 (carboxylesterase, type B family protein): SPCC417.12delta (deletion, cell growth assay) PMID:37787768
- tif308: tif308delta (deletion, cell viability assay) PMID:34984977
- gmh3: gmh3delta (deletion, cell growth assay) PMID:37787768
- rpl35A02: rpl35A02delta (deletion, cell growth assay) PMID:37787768
- mot2 (CCR4-Not complex subunit Mot2): mot2delta (deletion, cell growth assay) PMID:37787768
- SPOM_SPCC24B10.18: SPCC24B10.18delta (deletion, cell growth assay) PMID:34984977; SPCC24B10.18delta (deletion, cell growth assay) PMID:37787768
- rps1402: rps1402delta (deletion, cell growth assay) PMID:37787768
- mep33: mep33delta (deletion, cell growth assay) PMID:37787768
- SPOM_SPCC736.02: SPCC736.02delta (deletion, cell growth assay) PMID:37787768
- mme1: mme1delta (deletion, cell growth assay) PMID:37787768
- rpl1902: rpl1902delta (deletion, cell growth assay) PMID:37787768
- vps1301: vps1301delta (deletion, cell growth assay) PMID:37787768
- nat10: nat10delta (deletion, cell growth assay) PMID:37787768
- tfs1: tfs1delta (deletion, cell viability assay) PMID:34984977; tfs1delta (deletion, cell growth assay) PMID:37787768
- pab2: pab2delta (deletion, cell growth assay) PMID:37787768
- inh1: inh1delta (deletion, cell growth assay) PMID:37787768
- cao2: cao2delta (deletion, cell growth assay) PMID:37787768
- mug150: mug150delta (deletion, cell growth assay) PMID:37787768
- cfr1: cfr1delta (deletion, cell growth assay) PMID:37787768
- tom7: tom7delta (deletion, cell growth assay) PMID:37787768
- rps1401: rps1401delta (deletion, cell growth assay) PMID:37787768
- dph3: dph3delta (deletion, cell growth assay) PMID:37787768
- atb2: atb2delta (deletion, cell growth assay) PMID:37787768
- wsp1: wsp1delta (deletion, cell growth assay) PMID:37787768
- SPOM_SPBC1703.13C: mir1delta (deletion, cell growth assay) PMID:37787768
- ysp2: ysp2delta (deletion, cell growth assay) PMID:37787768
- SPOM_SPBC9B6.11C (CCR4/nocturin family endoribonuclease): SPBC9B6.11cdelta (deletion, cell growth assay) PMID:37787768
- pom152: pom152delta (deletion, cell growth assay) PMID:37787768
- eaf6: eaf6delta (deletion, cell growth assay) PMID:37787768
- yip3: yip3delta (deletion, cell growth assay) PMID:37787768
- mug113: mug113delta (deletion, cell growth assay) PMID:37787768
- sen1: sen1delta (deletion, cell growth assay) PMID:37787768
- rps101: rps101delta (deletion, cell growth assay) PMID:37787768
- ada1 (adenosine deaminase Ada1): ada1delta (deletion, cell growth assay) PMID:37787768
- SPOM_SPBC18E5.09C: SPBC18E5.09cdelta (deletion, cell growth assay) PMID:37787768
- php5: php5delta (deletion, cell viability assay) PMID:34984977
- SPOM_SPAC26A3.11: SPAC26A3.11delta (deletion, cell growth assay) PMID:37787768
- SPOM_SPBC685.03: SPBC685.03delta (deletion, cell growth assay) PMID:37787768
- toe4: toe4delta (deletion, cell growth assay) PMID:37787768
- alg12: alg12delta (deletion, cell growth assay) PMID:37787768
- cyc3: cyc3delta (deletion, cell growth assay) PMID:37787768
- cip2: cip2delta (deletion, cell growth assay) PMID:37787768
- rpl4302: rpl4302delta (deletion, cell growth assay) PMID:37787768
- pib2: pib2delta (deletion, cell growth assay) PMID:37787768
- SPOM_SPCC63.06: wdr89delta (deletion, cell growth assay) PMID:34984977
- trm82 (tRNA (guanine-N7-)-methyltransferase subunit Trm82): trm82delta (deletion, cell growth assay) PMID:37787768
- SPOM_SPAC1783.01: SPAC1783.01delta (deletion, cell growth assay) PMID:37787768
- pdb1: pdb1delta (deletion, cell growth assay) PMID:37787768
- rga2: rga2delta (deletion, cell growth assay) PMID:37787768
- nhm1: nhm1delta (deletion, cell growth assay) PMID:37787768
- php2: php2delta (deletion, cell growth assay) PMID:34984977; php2delta (deletion, cell growth assay) PMID:37787768
- SPOM_SPBC3E7.07C: SPBC3E7.07cdelta (deletion, cell growth assay) PMID:34984977
- SPOM_SPBPB10D8.07C: ssu4delta (deletion, cell growth assay) PMID:37787768
- avt5: avt5delta (deletion, cell growth assay) PMID:37787768
- SPOM_SPAC27E2.03C: ola1delta (deletion, cell viability assay) PMID:34984977
- moe1: moe1delta (deletion, cell viability assay) PMID:34984977
- hta1: hta1delta (deletion, cell growth assay) PMID:37787768
- rud3: rud3delta (deletion, cell growth assay) PMID:37787768
- gpa1: gpa1delta (deletion, cell growth assay) PMID:37787768
- tac1: tac1delta (deletion, cell growth assay) PMID:37787768
- hal3: hal3delta (deletion, cell growth assay) PMID:37787768
- fpb26: fbp26delta (deletion, cell growth assay) PMID:37787768
- fma1: fma1delta (deletion, cell growth assay) PMID:37787768
- esc1: esc1delta (deletion, cell growth assay) PMID:37787768
- put2: put2delta (deletion, cell growth assay) PMID:37787768
- wtf7: wtf7delta (deletion, cell growth assay) PMID:37787768
- sin1: sin1delta (deletion, cell growth assay) PMID:37787768
- med6: med6delta (deletion, cell growth assay) PMID:37787768
- ubc1: ubc1delta (deletion, cell growth assay) PMID:37787768
- rps2202: rps2202delta (deletion, cell growth assay) PMID:37787768
- vps4: vps4delta (deletion, cell growth assay) PMID:37787768
- gyp1 (GTPase-activating protein Gyp1): gyp1delta (deletion, cell growth assay) PMID:37787768
- SPOM_SPACUNK4.17: SPACUNK4.17delta (deletion, cell growth assay) PMID:34984977
- ssu72: ssu72delta (deletion, cell growth assay) PMID:37787768
- rpa34: rpa34delta (deletion, cell growth assay) PMID:37787768
- SPOM_SPAC1296.01C (phosphoacetylglucosamine mutase): SPAC1296.01cdelta (deletion, cell growth assay) PMID:37787768
- pfd4 (prefoldin subunit 4): pfd4delta (deletion, cell growth assay) PMID:37787768
- pht1: pht1delta (deletion, cell viability assay) PMID:34984977
- fap2: fap2delta (deletion, cell growth assay) PMID:37787768
- hba1: hba1delta (deletion, cell growth assay) PMID:37787768
- SPOM_SPBC1921.04C: SPBC1921.04cdelta (deletion, cell growth assay) PMID:37787768
- gpd1: gpd1delta (deletion, cell viability assay) PMID:34984977; gpd1delta (deletion, cell growth assay) PMID:37787768
- srb11: srb11delta (deletion, cell growth assay) PMID:37787768
- rga8: rga8delta (deletion, cell growth assay) PMID:37787768
- SPOM_SPBC1773.13: SPBC1773.13delta (deletion, cell growth assay) PMID:37787768
- atp1 (F1F0 ATP synthase subunit alpha): atp1delta (deletion, cell growth assay) PMID:37787768
- prl26 (ncRNA): prl26+ (wild_type, Overexpression, cell growth assay) PMID:34984977
- pex1: pex1delta (deletion, cell growth assay) PMID:37787768
- bdf2: bdf2delta (deletion, cell growth assay) PMID:37787768
- knk1: knk1delta (deletion, cell growth assay) PMID:37787768
- SPOM_SPBC1604.12: SPBC1604.12delta (deletion, cell growth assay) PMID:37787768
- SPOM_SPNCRNA.382: SPNCRNA.382delta (deletion, cell growth assay) PMID:34984977
- SPOM_SPAC25A8.03C: SPAC25A8.03cdelta (deletion, cell growth assay) PMID:37787768
- SPOM_SPAC11D3.17: SPAC11D3.17delta (deletion, cell growth assay) PMID:37787768
- SPOM_SPBC1604.03C: SPBC1604.03cdelta (deletion, cell growth assay) PMID:37787768
- mdm31: mdm31delta (deletion, cell growth assay) PMID:37787768
- rrp8: rrp8delta (deletion, cell growth assay) PMID:37787768
- git3: git3delta (deletion, cell viability assay) PMID:34984977
- inp53 (inositol polyphosphate phosphatase): inp53delta (deletion, cell growth assay) PMID:37787768
- csm1: csm1delta (deletion, cell growth assay) PMID:37787768

Phenotype: resistance to methyl methanesulfonate
An increased chemical resistance phenotype observed in the vegetative growth phase of the life cycle in which cells grow in the presence of a higher concentration of methyl methanesulfonate than normal.
Identifier: FYPO:0000725
Synonyms: resistance to methyl methanesulfonate during vegetative growth; resistance to methyl methanesulphonate; resistance to MMS; resistant to methyl methanesulfonate
Parent terms: is a increased resistance to chemical during vegetative growth
